# insulin resistance in diabetes

Organism: Homo sapiens
Source: DisGeNET, all sources
Class: Disease or Syndrome

Score below 0.1, mostly text-mined (21):
- INSR (insulin receptor)
- LEP (leptin)
- ADIPOQ (adiponectin, C1Q and collagen domain containing)
- RETN (resistin)
- APOC3 (apolipoprotein C3)
- MCHR1 (melanin concentrating hormone receptor 1)
- HSD11B1 (hydroxysteroid 11-beta dehydrogenase 1)
- IGFBP1 (insulin like growth factor binding protein 1)
- LCAT (lecithin-cholesterol acyltransferase)
- LMNA (lamin A/C)
- PIK3R1 (phosphoinositide-3-kinase regulatory subunit 1)
- PPARG (peroxisome proliferator activated receptor gamma)
- MAPK8 (mitogen-activated protein kinase 8)
- SLC2A1 (solute carrier family 2 member 1)
- ZNF236 (zinc finger protein 236)
- TXNIP (thioredoxin interacting protein)
- WDHD1 (WD repeat and HMG-box DNA binding protein 1)
- TRIB3 (tribbles pseudokinase 3)
- SPX (spexin hormone)
- HAVCR2 (hepatitis A virus cellular receptor 2)
- MIR330 (microRNA 330)

UMLS: C0342335
